Factor: FHL1 (Fhl1p)
Species: Saccharomyces cerevisiae
Database: ChIP-Atlas target genes
Method: ChIP-seq peaks within 1 kb of the transcription start site, averaged over public experiments; at most 1,000 genes are listed

Genes ranked by mean peak score (647):
RPL6A, SLX8, RPL23B, RPS6B, RPS6A, RPS21B, RPL16B, LCB3, TEM1, RPS1B, RPL35A, RPS24A, RPS0B, FRE8, YJR146W, RPS4A, RPL42B, RPL36A, HMS2, CHS7, RPL37A, ZTA1, RPS11B, FMP23, RPS19B,
RPS23B, NAT3, RPL40A, MLP2, TOS4, RPL33B, VMA6, RPL6B, RPL11A, PRE2, RPL2B, RTA1, RPS0A, VPS73, RPL28, RPL27A, RPL20B, RPL34B, MMF1, RPL36B, RPL32, ROX3, RPL13A, YNL162W-A, RPL42A,
RIA1, SFT1, RPL14A, YOR292C, RPS10A, SRF1, RPL41B, RPS24B, YBL028C, RPL19B, GAG1, YLR406C-A, RPL31B, RXT3, RPL31A, RPS5, RPL35B, RPL24B, UTP6, RPS18A, RPL19A, AAC3, RPS9B, RPL21A, RPL43A,
PUF2, RPS4B, MNL1, RPS7A, RKI1, RPL2A, RPS16B, YGL188C-A, RPS26A, COX4, YGK3, RPL25, RPL23A, RPL1B, RPL1A, MRM2, RPS22A, RPL39, RPL16A, CSM2, UGO1, RPL27B, RPS16A, RPL13B, BBC1,
TDA3, RPL33A, YBL071C-B, RPS8A, KTI11, AST1, YML6, RPS17A, SER1, RPS30B, RPS1A, FYV12, RPL30, RPL24A, YGR117C, RPS23A, RPL12A, YMR242W-A, RPL20A, RPL18A, YOL038C-A, RPS15, RPP2A, RPS8B, AST2,
RPS18B, RPL17B, ATG27, RPS14A, RPL34A, HMF1, RPL17A, RPL9A, RRT5, YLR162W, YLR161W, YLR159W, YLR156W, RRT15, RPS11A, RPS27B, ECM12, RPS2, MON1, RPS7B, YMR230W-A, RPS10B, PAU3, ADH7, RPL7A,
RPL5, COX11, ARF1, RPS26B, COM2, TIM21, RPL26B, GCN4, RPL26A, RPS29A, REH1, STF1, RPP1B, RPL41A, YPR158C-C, YPR137C-A, YPL257W-B, YPL257W-A, YOL103W-B, YOL103W-A, YML040W, YML039W, YLR256W-A, YLR227W-A, YLR159C-A,
YLR157C-C, YLR157C-B, YLR157C-A, YLR156C-A, YLR154C-H, YJR027W, YJR026W, YGR038C-A, YGR027W-A, YER138C, YER137C-A, YDR365W-A, YDR261C-D, YDR261C-C, YAR010C, RPS3, RPL22A, RPS27A, SEC10, RPS31, RPS13, AIM7, RPS12, RPS19A, GDS1,
YLR326W, RPL38, RPL22B, RPL12B, EMG1, RPL8A, RPL10, BUD20, RPL37B, PLM2, RPS17B, ADA2, RPS25B, NUP2, MSC6, YHL015W-A, RPS20, DUR3, ARF2, RPL29, QCR6, AAD3, TSR1, RPS29B, RPS9A,
RPL21B, TKL2, TEF2, TEF1, NTC20, ZWF1, RPL11B, MRP13, RPL14B, VRP1, RPP0, RPL8B, RPL40B, MLP1, MRPL24, LAF1, SOP4, RPS14B, RPS30A, YPL199C, RPL7B, YPR063C, ROX1, RPS22B, SEC59,
MOT1, SDH9, ARL1, TYE7, ERD2, TDH2, SSA2, ACO2, ERG1, TDH3, CUP1-2, CUP1-1, YLR264C-A, RPS28B, SSA1, YHR054C, YFL068W, YER190C-B, BPH1, YOR161C-C, PNS1, UBC9, UBC5, TGL2, YRF1-8,
YRF1-7, YRF1-6, YRF1-5, YRF1-3, YRF1-2, YRF1-1, YPR202W, YML133C, YHR218W, YHL049C, YFL064C, YBL111C, YHR020W, YER189W, DED81, NUP192, DOT6, UBC12, SPT7, YER138W-A, YOR394C-A, RPL9B, SUR1, LCL1, RPS25A,
YOR192C-C, KEX1, ARO8, EFT2, EFT1, ATO3, DCD1, SIS2, AIM29, RPL3, YPR127W, SSM4, MET13, MIM1, MDM38, LAG2, PTR3, CDC14, YGL039W, ILV5, YDL124W, HNT1, PHO23, FMP25, UBC8,
RTN1, LYS4, UBP9, YLL066W-B, HSP30, YPR137C-B, YJR028W, RIT1, RAS2, BUD31, FBP1, ELO1, CDC6, YOR289W, CLN3, RPL43B, ASI1, YDL007C-A, RPT2, RGI2, TIM13, ARF3, YNL042W-B, BOP3, YML054C-A,
CUP9, STP4, SIT4, PPX1, TCM62, TSR4, REC8, HAA1, MHF1, ADH1, YLR415C, VPS36, PUN1, YLR030W, RPL15A, RAD7, RSM26, LSM5, FTR1, AIM25, PUT7, YLR278C, SPC24, ASC1, MNT3,
ATG33, FBA1, CMC4, CDC42, YKU70, YHR173C, ENO2, ENO1, TEN1, UTP22, PRE1, THI20, SGT2, MIC19, DCV1, SPO24, COG8, CCW12, BTN2, AHP1, TIM10, MBF1, BUD7, YOR131C, ZEO1,
TYW3, SOD1, NPR3, INO4, ERV2, ADO1, VOA1, CTR2, GCN20, DUF1, RIM8, MUD1, HOR7, YPR158W-A, YOR142W-A, YMR051C, YML045W-A, YGR161C-C, YER159C-A, YDR316W-A, YDR098C-A, YBR012W-A, RPA135, TRM12, GIS4,
THI4, TRX1, UBC11, HST2, MRPS35, ISD11, NDJ1, YOR032W-A, MTR2, HMS1, ASH1, ECM11, YHR219W, TMA10, NMA1, HCM1, YML053C, MET17, DUR12, AMD2, PCL10, PRM8, ERV14, PRK1, BMT5,
YPR159C-A, YPR108W-A, URA10, TFA1, MAE1, ICY1, GPH1, BLI1, YVC1, YOP1, YJL028W, VPS53, TCB1, SLU7, SEM1, RPA34, HIT1, CYR1, CTK2, YMR265C, YMR247W-A, YGR174W-A, RSN1, RKR1, CBP4,
LEU2, IMD2, UPS2, PTP3, RRG1, YOR192C-B, YDR034C-D, YDR034C-C, SLM4, ECM33, CRP1, YTM1, PYC1, FSF1, YMR050C, YER160C, PMD1, YOR072W-B, UGA4, SGO1, OST5, MTC3, CLB5, YLR227W-B, PDC1,
RHB1, PGK1, MTC7, MCM3, HYP2, PLB1, MET6, IES5, BIO2, ARG56, YKL096C-B, YJL052C-A, DFP3, TDH1, SAT4, PMT7, NOT5, INP2, CWP2, APC11, YNR077C, MCD4, TUB3, NCE103, RBP95,
COG2, YGR161C-D, YBR012W-B, PHO84, YPL060C-A, YJL114W, YHL009W-B, YHL009W-A, YDL022C-A, PGM2, PGM1, PDS5, DIA3, ALG13, YGR038C-B, YAT1, BDF1, UTR5, YIL060W, SNP1, URA4, TIM9, RPC17, PSH1, PMP2,
GTT3, GPM1, YNL054W-A, GID11, YJR029W, YGR027W-B, TPO2, STM1, HIS4, HHT2, HHF2, YFL067W, YDR365W-B, YDR098C-B, TAL1, ATP25, YRF1-4, YHL050C, YFL066C, YEL077C, TPI1, SLS1, RRN5, RGS2, PUT1,
YNL018C, YKL068W-A, YIL102C, YHP1, YDR524C-B, IAT4, YDR170W-A, YCS4, UBA2, SSN8, SEC7, PUB1, PPN1, PAN1, MIP6, MDV1, KSH1, EST3, CLU1, CDC19, ARG80, ARA2, AGE1, HSP82, YBL112C,
BUR6, FES1, DIP5, SKN1, FKS1, RPL4B, PSF1, HSP150, CRH1, YJR056C, UBP15, PCL5, MSS1, MRPL3, GND2, GAC1, ERG25, EMP24, COQ6, ADH2, YHR175W-A, PUT4, CIN1, HSC82, GLC7,
SNX4, NAT4, MOT3, MDJ1, HSP12, DFR1, YER137C, YLR410W-B, YLR410W-A, YGR161W-B, YGR161W-A, YFL002W-B, YFL002W-A, YDR210W-B, YCL020W, YCL019W, CIT1, HTA2, HTA1, ADK1, ADH3, AAR2
